GO term: formaldehyde biosynthetic process
Species: Sus scrofa
Database: Gene Ontology annotations
Description: The chemical reactions and pathways resulting in the formation of formaldehyde (methanal, H2C=O), the simplest aldehyde.
Identifier: GO:0046293
Synonyms: formaldehyde anabolism; formaldehyde biosynthesis; formaldehyde formation; formaldehyde synthesis; methanal biosynthesis; methanal biosynthetic process
Parent terms: is a small molecule biosynthetic process; is a aldehyde biosynthetic process; is a formaldehyde metabolic process
Aspect: biological process
Evidence codes: IEA electronic annotation

Genes annotated directly (1):
- KDM3A (lysine demethylase 3A): involved in, IEA
